PMC3369932-pgen.1002751.s026.pdf-26-CSDA YBX3
Homo sapiens, Enrichr library Rummagene transcription factors

Study: PMC3369932
Set type: gene sets mined from supplementary tables of open-access papers
Resource: https://rummagene.com/

Genes (33):
- ARHGEF12 (Rho guanine nucleotide exchange factor 12)
- RANBP2 (RAN binding protein 2)
- STK3 (serine/threonine kinase 3)
- FLYWCH1 (FLYWCH-type zinc finger 1)
- IPO8 (importin 8)
- TRIM13 (tripartite motif containing 13)
- LYST (lysosomal trafficking regulator)
- FCHO2 (FCH and mu domain containing endocytic adaptor 2)
- DSEL (dermatan sulfate epimerase like)
- PIP5K1A (phosphatidylinositol-4-phosphate 5-kinase type 1 alpha)
- CAMSAP1 (calmodulin regulated spectrin associated protein 1)
- MEX3B (mex-3 RNA binding family member B)
- TPR (translocated promoter region, nuclear basket protein)
- COL12A1 (collagen type XII alpha 1 chain)
- MSI2 (musashi RNA binding protein 2)
- TAF1 (TATA-box binding protein associated factor 1)
- MARCKS (myristoylated alanine rich protein kinase C substrate)
- YWHAH (tyrosine 3-monooxygenase/tryptophan 5-monooxygenase activation protein eta)
- QKI (QKI, KH domain containing RNA binding)
- TAF1L (TATA-box binding protein associated factor 1 like)
- PPP4R3A (protein phosphatase 4 regulatory subunit 3A)
- ZBTB38 (zinc finger and BTB domain containing 38)
- SPIN1 (spindlin 1)
- ATN1 (atrophin 1)
- FBXW2 (F-box and WD repeat domain containing 2)
- KLF12 (KLF transcription factor 12)
- PTPRD (protein tyrosine phosphatase receptor type D)
- RIMOC1 (RAB7A interacting MON1-CCZ1 complex subunit 1)
- SLC26A6 (solute carrier family 26 member 6)
- SUV39H2 (SUV39H2 histone lysine methyltransferase)
- TRIM23 (tripartite motif containing 23)
- LRRFIP2 (LRR binding FLII interacting protein 2)
- LCA5 (lebercilin LCA5)
